Organism: Mus musculus
Source: miEAA, GO Annotations mature

microRNAs (3):
mmu-miR-208a-3p mmu-miR-206-3p mmu-miR-1a-3p

microRNA set: positive regulation of cell fate commitment (GO:0010455)
